GO term: positive regulation of double-strand break repair via homologous recombination
Species: Sus scrofa
Database: Gene Ontology annotations
Description: Any process that activates or increases the frequency, rate or extent of double-strand break repair via homologous recombination.
Identifier: GO:1905168
Synonyms: positive regulation of HDR; positive regulation of homologous recombinational repair; positive regulation of homology-directed repair; positive regulation of HRR; positive regulation of Rad51-dependent recombinational repair; positive regulation of Rhp51-dependent recombinational repair
Parent terms: is a regulation of double-strand break repair via homologous recombination; is a positive regulation of DNA recombination; is a positive regulation of double-strand break repair
Regulates: positively regulates double-strand break repair via homologous recombination
Aspect: biological process
Evidence codes: IBA biological aspect of ancestor; IEA electronic annotation; ISS sequence or structural similarity

Genes annotated directly (4):
- SKP2 (S-phase kinase associated protein 2): involved in, IBA; IEA
- ATM (ATM serine/threonine kinase): involved in, IEA; ISS
- FANCB (FA complementation group B): involved in, IBA
- UCHL3 (ubiquitin C-terminal hydrolase L3): involved in, ISS

Genes annotated directly: involved in, IEA (28):
- WAS (WASP actin nucleation promoting factor)
- ING3 (inhibitor of growth family member 3)
- FUS (FUS RNA binding protein)
- KAT5 (lysine acetyltransferase 5)
- YEATS4 (YEATS domain containing 4)
- EP400 (E1A binding protein p400)
- ARID2 (AT-rich interaction domain 2)
- WRAP53 (WD repeat containing antisense to TP53)
- RNF8 (ring finger protein 8)
- BRD8 (bromodomain containing 8)
- ACTB (actin beta)
- PELI1 (pellino E3 ubiquitin protein ligase 1)
- EPC2 (enhancer of polycomb homolog 2)
- CREBBP (CREB binding protein)
- HDGFL2 (HDGF like 2)
- PARP1 (poly(ADP-ribose) polymerase 1)
- MORF4L2 (mortality factor 4 like 2)
- DMAP1 (DNA methyltransferase 1 associated protein 1)
- RAD51AP1 (RAD51 associated protein 1)
- HELQ (helicase, POLQ like)
- WDR48 (WD repeat domain 48)
- PIAS4 (protein inhibitor of activated STAT 4)
- ACTL6A (actin like 6A)
- MEAF6 (MYST/Esa1 associated factor 6)
- VPS72 (vacuolar protein sorting 72 homolog)
- MRGBP (MRG domain binding protein)
- TIMELESS (timeless circadian regulator)
- MBTD1 (mbt domain containing 1)
